GO term: ecdysteroid 22-hydroxylase activity
Species: Drosophila melanogaster
Database: Gene Ontology annotations
Description: Catalysis of the reaction: 3-dehydro-2,22-dideoxyecdysone + 2 reduced [adrenodoxin] + O2 + 2 H+ = 3-dehydro-2-deoxyecdysone + 2 oxidized [adrenodoxin] + H2O. Other substrates include 3-dehydro-2,22,25-deoxyecdysone and 2,22-dideoxyecdysone.
Identifier: GO:0042767
Parent terms: is a steroid hydroxylase activity; is a oxidoreductase activity, acting on paired donors, with incorporation or reduction of molecular oxygen, reduced iron-sulfur protein as one donor, and incorporation of one atom of oxygen
Aspect: molecular function
Evidence codes: IDA direct assay; IEA electronic annotation

Genes annotated directly (1):
- dib (disembodied): enables, IDA PMID:12177427; IEA
